Organism: Homo sapiens
Source: Enrichr library Rare Diseases GeneRIF ARCHS4 Predictions
Set type: genes associated with a disease
Resource: https://www.ncbi.nlm.nih.gov/gene/about-generif

Genes (200):
ACSL1, ADA2, ADAM8, ADGRE2, ADGRE5, ADORA2A, AMPD3, AOAH, AP5B1, APOBR, AQP9, ARAP1, ARHGAP27, ARHGAP30, ARHGAP45, ARRB2, BCL3, C1QA, C1QC, C3AR1, C5AR1, CASP5, CCR1, CCR5, CCRL2,
CD14, CD163, CD274, CD4, CD40, CD53, CD68, CEBPB, CLEC4E, CSF1R, CSF2RB, CTSS, CTSZ, CXCL16, CXCL3, CYBA, CYTH1, CYTH4, DHX58, EFHD2, EHD1, ELF4, ELL, EMILIN2, FCER1G,
FCGRT, FERMT3, FGR, FMNL1, GBP2, GMIP, GNAI2, GPR132, GPR84, GPSM3, GRAMD1A, GRN, HCK, HCLS1, HELZ2, HK3, HLA-A, HLA-B, HLA-E, ICAM1, IER3, IFI30, IFNGR2, IL10RA, IL17RA,
IL1B, IL1RN, IL6R, IRAK2, IRF1, IRF5, IRF9, ITGAX, LAPTM5, LCP1, LCP2, LGALS9, LILRA6, LILRB1, LILRB2, LILRB3, LILRB4, LILRB5, LITAF, LRRC25, LSP1, LYN, MAN2B1, MAP2K3, MAPKAPK2,
MGAT1, MMP19, MOB3C, MPEG1, MSC, MX2, MYD88, MYO1F, MYO1G, MYO9B, NADK, NCF1, NCF1B, NCF1C, NCF2, NCF4, NFAM1, NFKB1, NFKB2, NFKBIE, NINJ1, NOD2, NPL, OASL, OGFR,
OSCAR, PARP10, PARP12, PFKFB3, PIK3AP1, PIK3R5, PILRA, PIM3, PLAUR, PLCB2, PLEKHO1, PLEKHO2, PPM1M, PPP1R18, PRKCD, PSAP, PTAFR, PTGS2, PTPN6, RASSF5, RELB, RHOG, RIN3, RNF19B, RPS6KA1,
SBNO2, SECTM1, SH3BP1, SIGLEC1, SIGLEC9, SIRPA, SLAMF7, SLC11A1, SLC15A3, SLC2A6, SLC43A2, SMAP2, SOCS3, SOD2, SPHK1, SPI1, SQOR, SRC, STAT6, STK40, STX11, STXBP2, SUSD6, TAP1, TBXAS1,
TCIRG1, THEMIS2, TICAM1, TLR2, TLR4, TLR8, TMEM127, TNF, TNFAIP2, TNFAIP8, TNFRSF14, TNFRSF1B, TNIP1, TOM1, TRAF1, TRIM25, TYMP, TYROBP, UNC93B1, VASP, VAV1, VSIR, WAS, WIPF1, ZC3H12A

Set: Trachoma
